Organism: Homo sapiens
Source: miEAA, miRTarBase mature

microRNAs (25):
- hsa-let-7b-5p
- hsa-miR-1-3p
- hsa-miR-1292-3p
- hsa-miR-155-3p
- hsa-miR-155-5p
- hsa-miR-2355-5p
- hsa-miR-3124-3p
- hsa-miR-330-3p
- hsa-miR-3685
- hsa-miR-384
- hsa-miR-3934-5p
- hsa-miR-4477a
- hsa-miR-511-5p
- hsa-miR-548aa
- hsa-miR-548ap-3p
- hsa-miR-548as-3p
- hsa-miR-548at-3p
- hsa-miR-548at-5p
- hsa-miR-548ay-3p
- hsa-miR-548t-3p
- hsa-miR-552-3p
- hsa-miR-6807-5p
- hsa-miR-6835-3p
- hsa-miR-7151-3p
- hsa-miR-892c-5p

microRNA set: TRIM24
